regulation of translational fidelity
Sus scrofa, Gene Ontology annotations

Any process that modulates the ability of the translational apparatus to interpret the genetic code.

Identifier: GO:0006450
Synonyms: regulation of translational accuracy
Parent terms: is a regulation of biological quality
Child terms with annotated genes: aminoacyl-tRNA metabolism involved in translational fidelity (13); regulation of cytoplasmic translational fidelity (1)
Aspect: biological process
Evidence codes: IBA biological aspect of ancestor; IEA electronic annotation

Genes annotated directly (4):
- AARSD1 (alanyl-tRNA synthetase domain containing 1): involved in, IBA
- DNAJC2 (DnaJ heat shock protein family (Hsp40) member C2): involved in, IEA
- GATC (glutamyl-tRNA amidotransferase subunit C): involved in, IEA
- YRDC (yrdC N6-threonylcarbamoyltransferase domain containing): involved in, IBA

Further genes annotated to more specific terms (12):
AARS1, AARS2, DTD1, DTD2, IARS1, IARS2, LARS1, LARS2, LOC100514282, TARS2, VARS1, VARS2
